Organism: Homo sapiens
Source: MSigDB 2026.2.Hs, Human Phenotype Ontology

Members (59):
MTMR14, MT-CO1, MFN2, SPG11, JAG1, GDAP1, CRPPA, VCP, TUBA4A, HMBS, TMEM43, HMGCR, KY, BAG3, GMPPB, EMD, JPH1, POMT1, ANXA11, OBSCN, RYR1, SBF2, CHCHD10, DYSF, SYNE1,
BIN1, ABCD3, LDB3, CPOX, LMNA, FHL1, FBXO38, RILPL1, TCAP, DNM2, MT-CO3, LRP12, TRPV4, VWA1, SNUPN, SYNE2, MYF6, LAMA2, NOTCH2NLC, HSPB8, NUTM2B-AS1, MUSK, NEFL, LIPE, JAG2,
PPOX, MORC2, SMPX, GIPC1, COQ7, ADSS1, LPIN1, SLC12A6, ANO5

Gene set: HP_PROXIMAL_UPPER_LIMB_MUSCLE_WEAKNESS
Proximal upper limb muscle weakness. A lack of strength of the proximal muscles of the arms. [https://orcid.org/0000-0002-0736-9199]
Exact source: HP:0008997
